Organism: Canis lupus familiaris
Source: Gene Ontology annotations
Aspect: cellular component
Evidence codes: IEA electronic annotation

Genes annotated directly (3):
- IL22RA1: part of, IEA
- IL20 (interleukin 20): part of, IEA
- IL20RB: part of, IEA

GO term: interleukin-20 receptor complex
A protein complex composed of an alpha and a beta receptor subunit and an interleukin ligand. In human, Interleukin-19, -20 and -24 bind IL20RA/IL20RB receptor subunits and Interleukin-20 and -24 bind IL22RA1/IL20RB receptor subunits.
Identifier: GO:0030876
Synonyms: IL-20 receptor complex
Parent terms: is a plasma membrane signaling receptor complex
